Foxp1 (forkhead box P1)
Mus musculus, RegNetwork

Targets (9):
- Foxp1 (forkhead box P1)
- Foxp3 (forkhead box P3)
- Htt (huntingtin)
- Per1 (period circadian clock 1)
- Per2 (period circadian clock 2)
- Phf2 (PHD finger protein 2)
- Smad4 (SMAD family member 4)
- Tcf3 (transcription factor 3)
- Tle6 (transducin-like enhancer of split 6)
